NONHSAG000055
Homo sapiens, miEAA, NPInter mature

microRNAs (7):
hsa-miR-1224-3p hsa-miR-214-5p hsa-miR-296-3p hsa-miR-3129-5p hsa-miR-370-3p hsa-miR-613 hsa-miR-874-3p
